Organism: Mus musculus
Source: Alliance of Genome Resources curated wild-type expression
Aspect: anatomical structure

Genes expressed here (1):
- Hspa8 (heat shock protein family A (Hsp70) member 8): (TS20, immunohistochemistry) PMID:9122205

Structure: metencephalon alar plate mantle layer
Identifier: EMAPA:17075
Parent terms: is a metencephalon mantle layer; part of metencephalon alar plate
